# lymphocyte migration

Organism: Homo sapiens
Source: Harmonizome dataset GO Biological Process Annotations 2025
Set type: biological process
Association: gene-biological process associations from curated gene annotations
Measurement: association by literature curation

The movement of a lymphocyte within or between different tissues and organs of the body. (Gene Ontology, GO_0072676)

Genes (18):
MYO1G ADAM8 CCR6 GPR15LG MSN ZAP70 SAA2 GNAI1 CRTAM RET CCL20 CCL3 NEDD9 CKLF GATA3 MSMP TBX21 S1PR1

Link: http://amigo.geneontology.org/amigo/term/GO:0072676
